Organism: Homo sapiens
Source: Harmonizome dataset HPO Gene-Disease Associations
Set type: phenotype
Association: gene-phenotype associations by mapping disease genes to disease phenotypes
Measurement: association by data aggregation

Genes (233):
ABCC9, ABCD3, ACOX1, ACTB, ACTG1, ADAMTS2, AFF2, AHI1, ALDOA, ALG3, ALX3, AMACR, AMER1, ANK1, ARID1A, ARID1B, ARVCF, ATRX, B3GALT6, B4GALT7, BAZ1B, BLNK, BMP2, BMPER, BRAF,
BRCA2, BRIP1, BUB1, BUB1B, BUB3, CASK, CBL, CCBE1, CD79A, CD79B, CD96, CEP57, CHD7, CHL1, CHRNA1, CHRNA7, CHRND, CHRNG, CLIP2, CNTN4, COL11A1, COL18A1, COL1A1, COL3A1, COL5A1,
COL5A2, COLEC11, COMT, CRBN, CREBBP, CTNND2, DCHS1, DDX11, DHCR24, DHCR7, DIS3L2, DNMT3B, DYNC2H1, DYNC2I1, DYNC2I2, EBP, EFTUD2, ELN, EPHX1, ERCC4, EZH2, FANCA, FANCB, FANCC, FANCD2,
FANCE, FANCF, FANCG, FANCI, FANCL, FANCM, FAT4, FBXL4, FGD1, FGF20, FGFR1, FIG4, FOXG1, FOXL2, GABRD, GATA1, GATA2, GATA4, GJA1, GNE, GNPTAB, GP1BB, GPC3, GPC4, GPC6,
GTF2I, GTF2IRD1, HBA1, HBA2, HIC1, HIRA, HRAS, HSD17B4, IFT122, IFT43, IFT80, IGHM, IGLL1, INPP5E, ITGA8, KANSL1, KCNAB2, KCNJ8, KCTD1, KIF11, KIF7, KMT2A, KRAS, LETM1, LIG4,
LIMK1, LMBRD1, LRRC8A, MAN2B1, MAP2K1, MAP2K2, MASP1, MECP2, MED12, MEGF8, MPC1, MPLKIP, MYCN, MYH3, NBAS, NELFA, NF1, NOTCH2, NSD2, NSDHL, NSUN2, OFD1, PAFAH1B1, PALB2, PDE4D,
PDHX, PEX1, PEX10, PEX11B, PEX12, PEX13, PEX14, PEX16, PEX19, PEX2, PEX26, PEX3, PEX5, PEX6, PIEZO2, PIGL, PIGN, PIK3CA, PIK3R1, PLOD1, PQBP1, PRDM16, PREPL, PRKAR1A, PTCH1,
PTPN11, QARS, RAB23, RAB3GAP2, RAB40AL, RAD51C, RAF1, RAPSN, RB1, RECQL4, RET, RFC2, RIT1, RMRP, ROR2, RPS6KA3, SALL4, SC5D, SCN4A, SEMA3E, SEMA5A, SEPTIN9, SHANK3, SHOC2, SIM1,
SKI, SLC17A5, SLC3A1, SLX4, SMARCA4, SMARCB1, SMARCE1, SOS1, SOX11, SPRED1, TBL2, TBX1, TBX2, TBX22, TBX4, TCF3, TCTN3, TMCO1, TMEM237, TNXB, TWIST2, UBE3B, UFD1, UQCC2, WDR19,
WDR35, WNT5A, WNT7A, YWHAE, ZBTB18, ZBTB24, ZDHHC15, ZNF469

Gene set: epicanthus
A fold of skin starting above the medial aspect of the upper eyelid and arching downward to cover, pass in front of and lateral to the medial canthus. (Human Phenotype Ontology, HP_0000286)
Link: http://compbio.charite.de/hpoweb/showterm?id=HP:0000286
